# GO0036155 acylglycerol acyl chain remodeling

Organism: Homo sapiens
Source: miEAA, miRWalk GO mature

microRNAs (9):
- hsa-miR-124-3p
- hsa-miR-125b-5p
- hsa-miR-148b-3p
- hsa-miR-183-5p
- hsa-miR-26b-5p
- hsa-miR-30c-5p
- hsa-miR-335-5p
- hsa-miR-484
- hsa-miR-7-5p
